# ZFP69B (ZFP69 zinc finger protein B)

Organism: Homo sapiens
Source: ChEA3 tissue library, breast
Content: genes co-expressed with the factor in samples of this tissue

Co-expressed genes (300):
C4orf46 LRRC40 WDCP TFAM DEPDC1 PLAA HS2ST1 NOC3L STIL NUP153 VPS26A TCP1 NDC1 ZNF569 PHF6 IPO5 ICE1 DDX50 SF3A3 CDC7 HNRNPR ZMYM1 ZMYM4 STAM CTPS1
AGPAT5 CKAP2 QSER1 CEP55 CDCA2 PAQR3 PTPN11 CIP2A USP1 PPAT ZZZ3 ANKRD13C ABCE1 TTK SERBP1 MAK16 POLR1E YES1 RNGTT HAUS6 ERI1 KLHL15 HASPIN AASDHPPT NOL10
CUL2 ARHGAP11A MSH2 ZFP91 OSBPL11 ZW10 SMARCAD1 DCAF1 ALG6 OBI1 SASS6 SNRNP40 PRKDC CCNJ KIF4A ALKBH8 RNMT HSPA14 ZBTB33 NLN NANP ERCC6L METTL4 MMGT1 RRP1B
NOLC1 BORA ZNF670 RAD51AP1 KPNA3 ZNF420 WDR3 XPO5 C18orf54 SRPK1 CSE1L ZNF184 YWHAQ SMIM13 NKRF TNPO1 RMI1 RAD18 ZNF280C IPO7 CCT8 NCBP1 KCNQ5 NRDC CHUK
TMED5 SYNCRIP MBLAC2 GLMN BUB1B VTA1 MELK ZNF354C ASNSD1 PRIM2 KCTD9 NUDCD1 PAK1IP1 TPX2 KPNA4 AL022067.1 TAF5 CKAP5 KIF11 GTF3C4 DNAJA1 SKA3 ZFYVE9 KDM1B VBP1
PBK PKN2 DONSON GPR180 MCMBP CDCA8 OTULIN POLR3B DTL CEBPZ PPP1CC SENP1 SRFBP1 WRN SMC2 SLC25A32 NUP58 BUB1 GART POLR3F TAF4B PLK4 DDX21 IARS1 ARL5B
MASTL CCT5 KIF23 PAFAH1B1 CANX SUV39H2 DESI2 RIMOC1 URB2 CCT6A RAB23 AK6 G3BP1 NUCLEOLIN CDC25A BMS1 TIPRL CSNK2A1 MTFR2 ERLIN1 NUP160 RRM1 POLA1 USP24 ZFR
KIAA0753 KIF2C TOPBP1 DLGAP5 NUP205 WDHD1 XRN2 KIF20A DEPDC1B SCML2 ZBTB35 SUZ12 WAPL SHLD2 TAF1B SSR1 ANLN NPM1 SLC35F2 MSH6 NCAPG EIF2S1 SPDL1 NUP98 DYNC1LI1
LTV1 CDC73 HBS1L NUP50 G3BP2 DDX20 STT3B TEX10 BRMS1L CDC123 FBXO5 IPO8 AMMECR1 TYW3 UBQLN1 CDC23 WASF1 FBXO30 NFYA TNPO3 IPO11 GAS2L3 ZNHIT6 NFXL1 NIPA2
YBX1 E2F7 CCNB1 LRPPRC ORC3 ETF1 OTUD4 PARS2 AHCTF1 GMNN CKS2 WDR35 GGH CUL4B C5orf34 MINPP1 SKP2 UTP25 TMX2P1 FIGNL1 API5 GPSM2 UTP4 PDSS1 PPP3R1
TRMT11 SMC3 DIAPH3 TEX30 TDP2 BLTP3B USP28 RRAGC TFDP1 RP11-61N20.3 NUF2 APAF1 COX10 GTF2A1 ABRAXAS2 UTP14A UTP15 PAICS HEATR1 NCAPH RAD54L SLC39A14 KIF15 CBFB NIP7
SOAT1 XRCC6 CENPI NUP54 HSPD1 ACTR2 ODC1 DNA2 RNF182 TTC27 CAPRIN1 CENPQ HCCS PRPF4 ELOA TMED6 TLCD4-RWDD3 NUS1 EIF4G2 ANP32E MTHFD1L CENPA CCT4 RP11-686D22.7 NEMP1
